# ERK5 cascade

Organism: Homo sapiens
Source: Harmonizome dataset GO Biological Process Annotations 2025
Set type: biological process
Association: gene-biological process associations from curated gene annotations
Measurement: association by literature curation

An intracellular protein kinase cascade containing at least ERK5 (also called BMK1; a MAPK), a MEK (a MAPKK) and a MAP3K. The cascade can also contain two additional tiers: the upstream MAP4K and the downstream MAP Kinase-activated kinase (MAPKAPK). The kinases in each tier phosphorylate and activate the kinases in the downstream tier to transmit a signal within a cell. (Gene Ontology, GO_0070375)

Genes (1):
MEF2A

Link: http://amigo.geneontology.org/amigo/term/GO:0070375
